Organism: Mus musculus
Source: Gene Ontology annotations
Aspect: biological process
Evidence codes: IMP mutant phenotype

Genes annotated directly (1):
- Nr1d1 (nuclear receptor subfamily 1, group D, member 1): involved in, IMP PMID:30792350

Further genes annotated to more specific terms (36):
Ada Adora1 Adora2a Adrb1 Alb Cartpt Casp1 Chrnb2 Cort Csf2 Drd1 Drd2 Drd3 Fxr1 Ghrh Ghrhr Ghrl Grin2b Hcrtr2 Il6 Kcna2 Mtnr1b Nlgn1 Nmu Nps
Opn4 Parp1 Per3 Pmch Ptgds Ptger1 Ptger2 Ptger3 Ptger4 Uts2 Uts2r

GO term: regulation of circadian sleep/wake cycle
Any process that modulates the frequency, rate or extent of the circadian sleep/wake cycle.
Identifier: GO:0042749
Parent terms: is a regulation of circadian rhythm; is a regulation of behavior
Regulates: regulates circadian sleep/wake cycle
Child terms with annotated genes: regulation of circadian sleep/wake cycle, wakefulness (10); regulation of circadian sleep/wake cycle, sleep (33)
